PMC6961210-mmc4.xlsx-Muscle UP-Ensembl Gene ID
Homo sapiens, Enrichr library Rummagene signatures

Study: PMC6961210
Set type: gene sets mined from supplementary tables of open-access papers
Resource: https://rummagene.com/

Labelled up (527):
A2M, ABCA6, ABCA9, ABLIM3, ACACB, ACADL, ACBD4, ACCS, ACTA2, ACVRL1, ACYP2, ADAM33, ADAMTS1, ADAMTS10, ADAMTS15, ADAMTS4, ADAMTS5, ADCY4, ADCY5, ADCY6, ADGRA2, ADGRD1, ADGRF5, ADGRL4, ADH1A,
ADH1B, ADH1C, ADHFE1, ADIPOQ, AEBP1, AGER, AGTR1, ALPK2, AMT, ANGPT1, ANGPTL1, ANGPTL2, ANKRD29, AOC3, APLNR, AQP1, AQP7, AQP7B, AQP7P3, ARHGAP24, ARHGEF10, ARHGEF15, ARHGEF17, ARHGEF25, ARMCX4,
ASAP3, ASB10, ASB11, ASIC3, ATOH8, BCL6B, BGN, BICC1, BMP5, BMPER, BNC2, BPHL, BRF1, BTNL9, C1QTNF1, C1QTNF9, C1QTNF9B, C1R, CALCRL, CALD1, CALHM2, CASKIN2, CASTOR1, CCDC149, CCDC80,
CCN5, CD300LG, CD34, CDH5, CDK18, CDK20, CDO1, CEACAM19, CHRDL1, CIDEC, CILP, CLEC1A, CLEC3B, CLIC5, CNTFR, COL14A1, COL15A1, COL16A1, COL23A1, COL5A3, COLQ, COPZ2, COX7A1, CPM, CPXM2,
CRISPLD2, CROCC, CSGALNACT1, CSPG4, CTF1, CTIF, CTSF, CXCL12, CYGB, CYP2J2, CYP4B1, CYP4X1, DAAM2, DCN, DDR2, DENND2A, DENND2B, DEPP1, DIP2C, DIPK2B, DIXDC1, DLC1, DLL4, DMPK, DOCK6,
DPT, DRC8, DSTN, ECM2, EDNRA, EFCC1, EFEMP2, EGFL8, EGFLAM, ELMOD3, ELN, EMCN, EMILIN1, EML1, ENDOV, EPAS1, EPS8, ERG, ESAM, ETFBKMT, EVA1C, EVC, F8, FABP4, FAM110D,
FAM228B, FAM47E, FAM47E-STBD1, FAP, FARP1, FAT4, FBF1, FBLN2, FBLN5, FBN1, FBXW4, FGD5, FIBIN, FILIP1, FLT1, FLT4, FMO2, FMOD, FOLR2, FOLR3, FPGT-TNNI3K, FRMD4A, FRMD6, FRS3, FXYD1,
FYB2, FZD4, GABRE, GALNT15, GAS1, GASK1B, GGT5, GJA4, GLT8D2, GNG11, GPR146, GPR4, GRK5, GSN, GSTM2, GTF2IRD2, GTF2IRD2B, GUCY1A1, HECTD2, HEYL, HIGD1B, HMCN2, HNMT, HOXB2, HOXD9,
HRCT1, HSPA12B, HSPB6, HTRA3, IFFO1, IFT27, IGF1, IGFBP7, IL11RA, IL1R1, IL33, IL34, ILK, INMT, INPP5A, IRAG1, IRX6, ISM1, ITGA1, ITGA10, ITGA11, ITGA7, ITGA8, ITGA9, ITGBL1,
ITIH5, JAM2, JCAD, JMJD7-PLA2G4B, KANK1, KANK2, KANK3, KCNAB1, KCNIP2, KIAA0408, KIF13A, KLF15, KLHDC1, KLHL29, KLHL33, KRABD3, L3MBTL1, LAMA4, LBX1, LCN10, LCN6, LDB2, LGI4, LHFPL6, LILRA1,
LILRA2, LILRA3, LILRA4, LILRA6, LILRB1, LILRB2, LILRB5, LIMS2, LIN37, LIPE, LMF1, LMOD1, LPP, LRRC32, LRRN4CL, LTBP4, LUM, LYRM9, MAMDC2, MAN1C1, MATN2, MCAM, MCF2L, ME3, MECOM,
MEDAG, MEIS1, MEOX1, MEOX2, MERTK, MESP1, MFAP4, MGP, MMP19, MMRN2, MOCS1, MPDZ, MPZ, MRGPRF, MSRB3, MTARC1, MTERF2, MTFR1L, MTMR11, MUC20, MYCT1, MYH11, MYL9, MYLK, NAV1,
NAV2, NEXN, NFATC4, NFIB, NIPSNAP3A, NIPSNAP3B, NOSTRIN, NOTCH4, NPHP3, NPR1, NPR2, NR2F2, NRBP2, NRIP2, NRP1, OMD, OPHN1, OPN4, P2RX6, PALM, PALMD, PAPLN, PARD3B, PARVA, PCDH12,
PCDH18, PCDHGA12, PCDHGB7, PCOLCE2, PCSK7, PDE5A, PDE7B, PDGFD, PDGFRA, PDGFRB, PDLIM5, PDZD2, PDZRN3, PEAR1, PFKFB1, PGM5, PHKG1, PHLDB1, PHYHD1, PI16, PID1, PKD2, PKDCC, PLA2G4B, PLA2G6,
PLEKHA4, PLEKHH2, PLIN1, PLPP1, PLPP7, PLSCR4, PLXDC1, PNPLA7, PODN, POU6F1, PPFIBP1, PPP1R12B, PPP1R14A, PPP1R3C, PRDM11, PRELP, PREX2, PRKG1, PRKN, PRPF40B, PRR16, PRRT4, PRRX1, PRUNE2, PRX,
PTGFR, PTGIR, PTGIS, PTPN21, PTPRG, PTPRM, PYROXD2, RABL2A, RABL2B, RAI2, RAMP2, RAMP3, RAPGEF3, RARB, RASA4, RASA4B, RASL12, RBM20, RBMS2, RBMS3, RBPMS, RECK, REM1, RERG, RGS11,
RGS3, RGS5, RHOJ, RHOQ, RILPL1, RNF146, RNLS, ROBO4, S1PR3, SASH1, SBK3, SCARA5, SCN7A, SCUBE2, SEC16B, SELENOW, SEMA3G, SETBP1, SFRP4, SGCA, SGCD, SH3PXD2A, SHANK3, SHE, SHROOM4,
SIRT3, SLC22A3, SLC25A34, SLC27A1, SLC49A3, SLC9A5, SLC9A9, SLCO2A1, SLIT3, SLMAP, SMOC2, SMTN, SNED1, SNX15, SNX21, SNX33, SOD3, SORBS1, SPAAR, SPEG, SPRY1, SPX, SSPN, ST6GALNAC6, STARD13,
STARD8, STK36, STON1, STON1-GTF2A1L, SULF1, SUSD5, SVEP1, SVIL, SYNC, SYNM, SYNPO, SYNPO2, TACR2, TAGLN, TANC1, TEK, TGFB1I1, TGFB3, THBS2, THNSL2, THSD1, TIE1, TIMP4, TK2, TMEM100,
TMEM200B, TMEM204, TMEM220, TMEM255B, TMEM47, TMEM74B, TNFSF12, TNFSF12-TNFSF13, TNNI3K, TNS1, TNS2, TNXA, TNXB, TPM2, TRARG1, TRPV1, TSHZ1, TSHZ3, TTC28, TTLL3, UACA, USHBP1, USP40, USP53, VEGFB,
VEGFD, VGLL3, VIPR2, VIT, VSTM4, VWF, WBP1, WNT11, WTIP, ZBTB16, ZBTB46, ZBTB47, ZCCHC24, ZDHHC1, ZFHX3, ZFP2, ZFP3, ZFP41, ZMAT1, ZNF112, ZNF366, ZNF423, ZNF471, ZNF606, ZNF704,
ZNF827, ZNF846
